H3K4me3 epithelial cell of proximal tubule hg19
Homo sapiens, Enrichr library ENCODE Histone Modifications 2015

Set type: genes marked by a histone modification in a cell type, from ChIP-seq
Resource: http://genome.ucsc.edu/ENCODE/downloads.html

Genes (1655):
A1BG, AACS, AADAT, ABCB10, ABCE1, ABCG2, ABCG4, ABHD17C, ABHD6, ACADL, ACADM, ACBD3, ACKR4, ACMSD, ACOT12, ACOX1, ACP2, ACTA2, ACTL10, ACTL6A, ACTR5, ACTRT3, ACVR2A, ACVRL1, ADAM12,
ADAM32, ADAMTS14, ADAMTS20, ADAMTS5, ADGB, ADGRA2, ADGRG6, ADGRL2, ADGRV1, ADHFE1, ADI1, ADIPOR1, ADO, ADORA2B, ADPRH, ADRA1B, ADRA2A, AGBL3, AGBL4, AGL, AGPAT4, AGTR1, AHSA1, AIF1L, AJUBA,
AKAP13, ALDH16A1, ALDH1A3, ALDH5A1, ALDOC, ALG9, ALKBH7, ALOXE3, ALX1, AMMECR1L, ANKDD1A, ANKIB1, ANKRD13A, ANKS1A, ANKS1B, ANXA4, AOX1, AP3B2, AP3S2, AP4S1, AP5B1, AP5S1, APBB1, APEH, APLP2,
APOBEC3C, APOBEC3D, APOL2, APOLD1, APOM, APP, AQP3, AR, ARHGAP11A, ARHGAP12, ARHGAP31, ARHGAP45, ARHGAP6, ARHGEF11, ARHGEF12, ARHGEF2, ARHGEF26, ARID5B, ARIH2OS, ARL6, ARL6IP4, ARL6IP6, ARMC6, ARMH1, ARNT,
ARPC4, ARPC4-TTLL3, ARRDC2, ARX, ASAH1, ASAH2B, ASB9, ASPHD1, ASXL1, ATAD2, ATF4, ATG14, ATG4B, ATG4C, ATOH1, ATP12A, ATP1B1, AUTS2, B3GALT5-AS1, B3GAT1, B3GNT9, B4GALT5, B4GALT6, BACE2, BAK1,
BBX, BCAP29, BCO2, BCR, BEND3, BICD1, BLMH, BMP3, BMPER, BMS1, BNC2, BOC, BOK, BRD10, BRF1, BRPF1, BRWD1, BRWD3, BTAF1, BTBD9, BYSL, C11orf91, C12orf42, C12orf56, C17orf75,
C18orf54, C1orf53, C1R, C1RL-AS1, C3orf80, C4orf36, C4orf51, CACNB4, CALCRL, CAMK2D, CAND2, CAPRIN1, CAPS2, CAPZA1, CARINH, CASR, CASZ1, CBLL1, CBX3P2, CBY1, CCDC102A, CCDC110, CCDC117, CCDC126, CCDC142,
CCDC180, CCDC186, CCDC39, CCDC50, CCDC59, CCDC6, CCDC71, CCDC74A, CCDC81, CCDC85A, CCN4, CCNG2, CCNI, CCNT1, CCSAP, CCT6A, CCZ1B, CD24, CD2AP, CDAN1, CDC25A, CDC42EP5, CDCA2, CDH10, CDH2,
CDK11A, CDK11B, CDK2AP2, CDK6, CDKL1, CDON, CDYL2, CENPBD1P, CENPN, CENPP, CENPT, CEP135, CEP44, CEP97, CERS2, CFAP144, CFAP298, CFAP68, CFAP69, CFAP77, CFAP95, CHD3, CHD7, CHDH, CHMP4A,
CHORDC1, CHST10, CHSY1, CIART, CIBAR1-DT, CIDECP1, CIRBP-AS1, CKAP4, CKMT2, CLASP2, CLCF1, CLEC2B, CLPSL2, CLPTM1, CLTC, CLUHP3, CLVS2, CMAHP, CMTR2, CMYA5, CNIH1, CNIH3, CNKSR2, CNN2, CNPY3,
CNTNAP3B, CNTNAP5, COL19A1, COL24A1, COL25A1, COL4A3, COL4A4, COL6A4P1, COPA, COPS8, COQ10A, COQ6, CORO1A, CORO1B, COX15, COXFA4L3, CPE, CPEB2, CPVL, CRABP2, CREB3, CRIP3, CRTC3, CRY1, CRYGN,
CRYZ, CSNK1G3, CSPG4, CT62, CTBP2, CTDNEP1, CTDP1, CTDSP1, CTDSPL2, CTHRC1, CTPS2, CTR9, CTSF, CXADR, CXCL1, CXCL14, CXXC1, CYP1B1, CYP46A1, DAB2, DAGLA, DALRD3, DAP3, DAPK1, DAW1,
DCAF6, DCC, DCLRE1A, DCPS, DDC, DDO, DDX1, DDX11, DDX12P, DDX55, DDX56, DDX60L, DEGS1, DENND1B, DEUP1, DGAT2, DGCR6, DGKH, DHRS12, DHRS4, DHRS4L1, DHRS4L2, DICER1, DIPK2A, DIRAS2,
DIS3L, DIXDC1, DKK1, DLAT, DLEC1, DLG2, DLG4, DMXL1, DNAH11, DNAJC13, DNAJC6, DNAJC7, DOCK2, DOCK8, DORIP1, DPH6, DPY19L1, DPY19L2P2, DPY19L2P4, DRC5, DSC3, DSG2, DTWD2, DTX4, DUSP19,
DYNC2I2, DYNLT2B, DYRK2, E2F6, E2F7, EBLN3P, ECT2L, EDN1, EEF1AKMT3, EFCAB10, EFNB2, EGFEM1P, EIF2AK4, EIF2B5, EIF2S2, EIF3F, EIF3I, EIF4EBP1, EIF4G3, EIF5A, ELAVL2, ELL3, ELOVL3, ELP5, EME2,
EML5, ENKUR, ENOSF1, ENOX1, EOGT, EPM2A, EPN2, EPOP, EPS8L1, EPSTI1, ERAP1, ERCC1, ERLN, ERVK13-1, ESPL1, ETS2, ETV3, EXD1, EXO1, EXOC3-AS1, EXOSC8, FABP5, FABP5P3, FADS6, FAHD2A,
FAHD2B, FAM111A, FAM114A2, FAM117B, FAM171A1, FAM185A, FAM219B, FAM234B, FAM86B1, FAM86C1P, FAS-AS1, FASTKD2, FBLN1, FBLN7, FBXL21P, FBXL8, FBXO11, FBXW8, FDX1, FDXACB1, FER1L5, FGF2, FHIP2B, FIBCD1, FIRRM,
FLJ22184, FLJ35024, FLNC, FNTA, FOXE1, FOXQ1, FRAS1, FRAT1, FRAT2, FRG1BP, FRMD3, FST, FSTL3, FTL, FTSJ3, FUNDC2, FUS, FUT2BP, FUZ, FYTTD1, FZD6, GABPB1-IT1, GABPB2, GADD45B, GADD45GIP1,
GADL1, GAL3ST4, GALNT16, GARIN5A, GARS1, GBE1, GBP1P1, GCSH, GDF7, GFRA2, GFRA3, GGA1, GIMAP2, GJA3, GJC3, GKAP1, GLIDR, GLIPR1L1, GLMN, GLRA2, GLUL, GNAQ, GNG4, GOLIM4, GPALPP1,
GPAT3, GPATCH1, GPATCH2, GPATCH4, GPN1, GPN3, GPR135, GPR137, GPR150, GPR161, GPR75, GPR75-ASB3, GPR83, GPX1, GPX7, GRB14, GRM8, GRWD1, GSDMD, GSTK1, GSTM1, GSTP1, GTF2F1, GTF2H2C, GTF2H2C_2,
GTF2I, GTF3C4, GUCY1A1, GULP1, GYG2P1, H2AC13, H2AC14, H2AC20, H2AC7, H2BC12, H2BC13, H2BC15, H2BC18, H2BC21, H2BC26, H2BC6, H2BC7, H2BP1, H3C11, H3C13, H3C2, H3C4, H3C8, H4C9, HAAO,
HAUS4, HAUS6, HCFC2, HCG11, HCN1, HDAC2, HEATR6, HECW2, HELZ2, HERC5, HES2, HEXIM1, HHLA2, HIPK3, HLCS, HMCES, HMG20A, HMSD, HNRNPA1L2, HNRNPUL2, HNRNPUL2-BSCL2, HOXA4, HOXB13, HOXB4, HPGD,
HR, HS3ST3B1, HSD17B7P2, HSD52, HSPA1L, HSPA7, HSPBAP1, HTR2A, HTR7, HUNK, ID3, IDI1, IDNK, IER2, IFIT5, IFITM2, IFNLR1, IFT43, IFT70B, IGBP1, IGF2BP2, IGFBP3, IKZF1, IL15, IL17D,
IL1RAPL1, IL6R, INAVA, INCA1, ING1, ING2, ING3, IQSEC3, IRAK3, ISL1, ITGB6, ITPA, ITPRIPL1, ITPRIPL2, ITSN2, IVD, JADE1, JADE2, JADE3, JAM2, JARID2, JDP2, JOSD1, JOSD2, JTB,
JUP, KAT6A, KAT8, KATNAL1, KBTBD3, KBTBD7, KCNAB2, KCNG1, KCNJ12, KCNN2, KCNQ5, KCNT2, KCNV1, KCTD12, KCTD20, KDELR2, KDM4D, KDM5B, KDM5C, KDM8, KHDRBS1, KHNYN, KIAA0753, KIAA1586, KIAA1614,
KIF12, KIF14, KIF1B, KIF23, KIF5A, KIRREL1, KLC2, KLF3-AS1, KLF7, KLF9, KLHDC1, KLHL5, KMT5B, KNOP1, KPNA3, KRABD1, KREMEN2, LACC1, LAD1, LAGE3, LAMTOR5, LAPTM4B, LARP1, LARP1B, LCOR,
LDB1, LENG8, LETM2, LGALS3, LGALSL, LHFPL2, LHX1, LIG3, LIN9, LINC00115, LINC00240, LINC00265, LINC00339, LINC00466, LINC00482, LINC00574, LINC01138, LIX1L, LMNB1, LNP1, LNPEP, LOC100128191, LOC100128292, LOC100128338, LOC100128788,
LOC100129480, LOC100130275, LOC100130950, LOC100130992, LOC100131347, LOC100131366, LOC100131434, LOC100132111, LOC100132352, LOC100133091, LOC100133957, LOC100134713, LOC100190938, LOC100240735, LOC100286793, LOC100287944, LOC100288069, LOC100288198, LOC100288974, LOC100289495, LOC100289509, LOC100302650, LOC100505678, LOC100505687, LOC100505854,
LOC100505933, LOC100506033, LOC100506305, LOC100506385, LOC100506451, LOC100506660, LOC100506783, LOC100506939, LOC100507043, LOC100507462, LOC100507466, LOC100507557, LOC100630918, LOC100859930, LOC113230, LOC152225, LOC220906, LOC283050, LOC283392, LOC283683, LOC284385, LOC285074, LOC286002, LOC338651, LOC338799,
LOC340544, LOC344967, LOC374443, LOC375196, LOC387647, LOC387895, LOC388630, LOC389765, LOC389791, LOC400027, LOC401022, LOC401463, LOC439990, LOC439994, LOC440700, LOC441666, LOC442421, LOC494558, LOC550643, LOC642236, LOC642846, LOC645513, LOC646851, LOC728024, LOC728084,
LOC728392, LOC728613, LOC728743, LOC728819, LOC729234, LOC729678, LOC731275, LOC84989, LOC91149, LONRF3, LRBA, LRFN4, LRP8, LRR1, LRRC14B, LRRC34, LRRC37A3, LRRC42, LRRC47, LRRC49, LRRC58, LRRC61, LRRC73, LRRCC1, LRRK2,
LRRTM1, LSR, LTBP2, LTBP3, LY6S-AS1, LY75, LY75-CD302, LYPD5, LYPD6B, LYRM4, LZIC, M1AP, MACC1, MAGEE2, MANSC1, MAP1S, MAP3K6, MAP3K7CL, MAP4, MAP7, MAPK3, MAPK6, MAPKAPK5-AS1, MARCHF1, MARCHF6,
MARK2P9, MASTL, MATCAP1, MATCAP2, MATR3, MB21D2, MDGA1, MDH1B, MDK, MED14, MED16, MED20, MED24, MED8, MEDAG, MEIS1, MESP2, METAP1, METTL2A, MEX3B, MFAP3, MGAT1, MICAL1, MID1, MIGA2,
MIR1204, MIR1260B, MIR1469, MIR146B, MIR17HG, MIR1915, MIR21, MIR30A, MIR3124, MIR3184, MIR3613, MIR3621, MIR3661, MIR3678, MIR3928, MIR423, MIR4449, MIR4469, MIR4505, MIR4523, MIR4634, MIR4645, MIR4664, MIR4674, MIR4707,
MIR4754, MIR4783, MIR4792, MIR564, MIR638, MIR9-2, MIR933, MIRLET7I, MIS12, MKRN1, MKS1, MLF2, MLLT6, MLST8, MMP15, MN1, MND1, MOB2, MOB4, MOGAT1, MOGS, MPPED2, MRC2, MRI1, MRPL13,
MRPL43, MRPL44, MRPL53, MRPS12, MRPS34, MT1A, MT3, MTARC1, MTARC2, MTBP, MTHFD2L, MTHFS, MTMR2, MUTYH, MXI1, MYB, MYNN, MYO19, MYO3A, MYO5C, MYOF, MZT2B, N4BP2L1, NAA16, NAALAD2,
NACA, NAGLU, NAGPA, NAP1L1, NAT14, NAV1, NBPF1, NCAPD2, NCKAP5, NCR3LG1, NDP, NDUFV1, NDUFV2, NECAB1, NECTIN3, NEFL, NEK6, NEK8, NELFA, NEO1, NES, NEURL2, NEURL3, NFE2, NFE2L2,
NFIA, NFU1, NGRN, NHEJ1, NIBAN2, NICN1, NICOL1, NIPA1, NIPAL2, NIPAL4, NIPSNAP3A, NKAIN1, NKAPD1, NKTR, NMBR, NOG, NONO, NOP53, NOPCHAP1, NOTCH2NLA, NOVA1, NPAS3, NPEPPS, NPHP3-AS1, NPL,
NPRL2, NQO1, NR2F6, NRP2, NRXN3, NSUN5P1, NT5C3A, NTN3, NUCB1, NUDCD2, NUDT5, NUF2, NUFIP1, NUFIP2, NUP153, NUP160, OAF, OAS3, OAZ1, OBSL1, OCEL1, OCRL, ODAD3, ODAD4, OGA,
OLFML2A, OLFML2B, ORAI1, ORAI3, OSBPL5, OTX1, OXSR1, P2RX5, P2RX5-TAX1BP3, P2RY2, P2RY6, P3H4, P4HTM, PACSIN1, PAF1, PAH, PAIP1, PAK6-AS1, PALM2AKAP2, PALS2, PAM, PANK1, PARD3B, PARP14, PARP9,
PASK, PATZ1, PAXBP1-AS1, PAXIP1, PBLD, PCDH7, PCDHA10, PCDHA13, PCDHA2, PCDHA3, PCDHA6, PCDHB14, PCDHB3, PCDHGA1, PCDHGA10, PCDHGA2, PCDHGA4, PCDHGA6, PCDHGA7, PCDHGA9, PCDHGB1, PCDHGB3, PCDHGB4, PCDHGB5, PCDHGB7,
PCNX2, PCNX4, PCYOX1, PDCD6, PDCD7, PDE5A, PDE7A, PDE8A, PDE9A, PDPR, PDXDC2P, PDZRN4, PEAK3, PELO, PES1, PEX13, PGAM1, PGAP4, PGBD2, PGM1, PGM2, PGM5, PGM5-AS1, PGM5P2, PHF8,
PHIP, PHKB, PHLPP1, PHTF1, PID1, PIEZO1, PIGB, PIGO, PIGS, PIP4K2B, PITPNC1, PKIA, PKN3, PLA2R1, PLCL1, PLCXD3, PLEKHA2, PLEKHG2, PLEKHM1P1, PLLP, PLSCR3, PLXNA4, PLXNB1, PM20D2, PMS1,
PMS2P1, PNPLA4, PNPO, POC1B, POC1B-GALNT4, POGLUT3, POLR1G, POLR2J, POLR2L, POM121, POM121C, PON2, POU3F2, POU4F1, PPIC, PPIL6, PPM1L, PPP1R12A, PPP1R14A, PPP1R9A, PPP2R3C, PPP3R1, PPP6C, PRDM1, PRDM16,
PRELID2, PRKCD, PRKCH, PRMT2IP, PROS1, PRPS2, PRR15, PRR34, PRSS27, PRTFDC1, PRTG, PSMB2, PSMC5, PSMD1, PSTK, PTBP2, PTGER3, PTGES2, PTGFR, PTGFRN, PTGR3, PTMA, PTN, PTPMT1, PTPRD,
PTPRG, PTS, PUF60, PYGL, PYGO1, QKI, QNG1, QRICH1, RAB13, RAB27A, RAB27B, RAB33A, RAB40C, RAB6D, RABL2A, RABL2B, RAD23B, RAD50, RAET1K, RALGAPA1, RALGAPB, RARRES1, RASA1, RASA4, RASEF,
RASL10B, RASSF2, RASSF8, RB1, RBM20, RBMS3, RCAN1, RCC1L, RDH14, RELCH, REXO1, REXO4, RGCC, RHBG, RHCG, RHEB, RHOB, RHOBTB3, RHOJ, RHOV, RIMS3, RIN2, RIOK3, RIPOR2, RNF103-CHMP3,
RNF123, RNF138P1, RNF146, RNF169, RNF19B, RNF217-AS1, RNF38, RNLS, RNPC3, RO60, RPAP2, RPF1, RPL15, RPL23AP53, RPL23AP7, RPL23AP82, RPL24, RPL27A, RPL32P3, RPLP1, RPP38-DT, RPRD1A, RPS10, RPS10-NUDT3, RPS19,
RPS6KC1, RPSAP52, RRP7A, RRP7BP, RSL1D1, RTL8A, RUBCNL, RUNX2, RUSC1-AS1, RXFP3, RYBP, RYR3, S100A13, S1PR2, SACS, SAMD13, SAMD15, SANBR, SCD, SCG2, SCG3, SCGN, SCUBE3, SCYL2, SCYL3,
SDC1, SDK1, SDR42E1, SEC22C, SEC23B, SEC24B, SEC61G, SECISBP2, SELENOW, SEPTIN7P2, SEPTIN7P9, SERP2, SERTAD4, SESTD1, SETD7, SF3A1, SFI1, SGF29, SGK3, SGMS2, SH2D5, SH3BGRL, SHFL, SHH, SHISA3,
SHISAL2A, SHOX2, SHPRH, SHROOM2, SHTN1, SIMC1, SIX1, SIX3, SIX4, SKIDA1, SKOR1, SLAIN1, SLC12A2-DT, SLC12A5, SLC15A1, SLC1A3, SLC25A14, SLC25A27, SLC25A38, SLC25A5, SLC29A1, SLC2A2, SLC33A2, SLC35A3, SLC35A5,
SLC35E2B, SLC35F2, SLC37A2, SLC38A1, SLC38A4, SLC38A6, SLC39A4, SLC39A6, SLC43A1, SLC46A1, SLC5A3, SLC5A6, SLC5A8, SLC6A6, SLC71A1, SLC71A2, SLC71A3P, SLCO4C1, SLF2, SLIRP-OT1, SLIT2, SLK, SMAD3, SMARCD3, SMC2,
SMG7-AS1, SMG8, SMIM13, SMO, SNAI2, SNAI3, SNAP47, SNAP91, SNHG32, SNHG4, SNORA14B, SNORA24, SNORA3A, SNORA50C, SNORA61, SNORA80B, SNORD12C, SNORD18A, SNORD25, SNORD44, SNORD50A, SNORD50B, SNORD52, SNORD54, SNORD55,
SNORD60, SNORD61, SNORD68, SNORD74, SNORD75, SNRPC, SNRPD3, SNTB1, SNX9, SOWAHA, SOX13, SOX5, SOX7, SP1, SP3, SP5, SPACA5, SPAG17, SPAG7, SPAST, SPATA7, SPATS2, SPCS1, SPEN-AS1, SPIN2B,
SPINK13, SPR, SPRED1, SQSTM1, SRGAP1, SRGAP3, SRPX, SRSF8, SS18L1, SSPN, ST13, ST20-AS1, ST3GAL3, ST6GAL1, ST7L, ST8SIA5, STAG1, STAG3L4, STAMBPL1, STC2, STK11IP, STK26, STK33, STK35, STPG2,
STX10, STX7, SUGP2, SUGT1P1, SUMO2, SUPT7L, SVBP, SVIL, SWSAP1, SYAP1, SYDE2, SYNDIG1, SYNGR4, SYPL1, SZT2, TACSTD2, TAF3, TAF4, TAF5L, TAF6, TAF9, TAPBPL, TARDBP, TBC1D14, TBC1D30,
TBC1D4, TBC1D9B, TBCD, TBCK, TBX2, TCF12, TCF24, TCF25, TCN2, TCTN1, TDRP, TEFM, TEKT4P2, TENT5B, TERF1, TGIF1, TGOLN2, THAP11, THAP4, THAP7-AS1, THAP8, THEM4, THOC3, THSD7A, TIAL1,
TICAM2, TIFA, TIMM17B, TLCD2, TLE1, TLK2, TLL1, TLN1, TM9SF1, TMA16, TMED6, TMEM11, TMEM123, TMEM131, TMEM132E-DT, TMEM144, TMEM150C, TMEM151A, TMEM164, TMEM17, TMEM185B, TMEM196, TMEM198B, TMEM221, TMEM230,
TMEM234, TMEM25, TMEM250, TMEM253, TMEM35B, TMEM39B, TMEM42, TMEM53, TMEM59L, TMEM63A, TMEM86A, TMTC2, TMUB1, TNFRSF10B, TNFRSF1B, TNK2, TNRC18, TOB2P1, TOE1, TOM1L2, TOMM20L, TOPORS, TOR1B, TP53BP1, TPP2,
TRADD, TRAF3IP2-AS1, TRIB3, TRIM14, TRIM28, TRIM9, TRMT5, TRMU, TRPA1, TRPC3, TRPS1, TSGA10, TTC19, TTC22, TTC23L, TTC32, TTC9, TTLL11, TTLL7, TTTY14, TUBA8, TWF1, TWNK, TXNDC12, TXNDC17,
TYW1, TYW1B, TYW5, U2AF2, UBA7, UBAC2, UBB, UBE2E1, UBE2I, UBE2Q2, UBE2S, UBE2V2, UBE3B, UBL5, UBLCP1, UBN2, UCN3, UGT8, ULBP1, ULBP2, ULK1, UNC45A, UNC5D, UPK1B, UQCC3,
USP51, UTS2B, VAMP4, VDAC1, VGLL3, VIM, VLDLR, VMA22, VPS26B, VPS45, VPS51, VPS54, VSIR, VTI1B, VWA2, WASH2P, WASHC2A, WASHC2C, WBP1, WDR38, WDR70, WDR83OS, WDR87, WFDC2, WFIKKN2,
WFS1, WNK4, WWC2, XK, XKR4, XKR8, YIPF6, YJU2, YTHDF2, YWHAH-AS1, YY1AP1, ZBTB37, ZBTB44, ZBTB6, ZC3H12C, ZC3HAV1, ZCCHC14, ZCCHC3, ZCCHC7, ZDHHC15, ZDHHC21, ZFAND3, ZFHX4, ZFP64, ZFP69,
ZGPAT, ZHX1-C8orf76, ZIK1, ZKSCAN8, ZMAT3, ZMYND10, ZMYND11, ZMYND12, ZNF107, ZNF121, ZNF140, ZNF141, ZNF148, ZNF2, ZNF211, ZNF234, ZNF25, ZNF252P, ZNF264, ZNF286A, ZNF292, ZNF335, ZNF33B, ZNF346, ZNF354B,
ZNF354C, ZNF385A, ZNF391, ZNF394, ZNF396, ZNF41, ZNF417, ZNF428, ZNF443, ZNF446, ZNF510, ZNF518B, ZNF555, ZNF568, ZNF57, ZNF570, ZNF575, ZNF586, ZNF587, ZNF613, ZNF620, ZNF623, ZNF628, ZNF629, ZNF630,
ZNF641, ZNF655, ZNF658, ZNF672, ZNF688, ZNF697, ZNF702P, ZNF717, ZNF721, ZNF726, ZNF778, ZNF780A, ZNF780B, ZNF781, ZNF782, ZNF792, ZNF799, ZNF813, ZNF815P, ZNF829, ZNF84, ZNF850, ZNF853, ZNG1E, ZNRF2P1,
ZNRF2P2, ZNRF3, ZSCAN25, ZSWIM7, ZXDA
